Organism: Homo sapiens
Source: Probes & Drugs

Targets (7):
- SCN1A (sodium voltage-gated channel alpha subunit 1): inhibitor; biochemical pActivity 6.0
- SCN5A (sodium voltage-gated channel alpha subunit 5): inhibitor; biochemical pActivity 6.0
- SCN9A (sodium voltage-gated channel alpha subunit 9): inhibitor; biochemical pActivity 9.26; cellular pActivity 9.26
- SCN4A (sodium voltage-gated channel alpha subunit 4): inhibitor; biochemical pActivity 6.0
- SCN3A (sodium voltage-gated channel alpha subunit 3): inhibitor; biochemical pActivity 6.0
- SCN8A (sodium voltage-gated channel alpha subunit 8): inhibitor; biochemical pActivity 7.54; cellular pActivity 7.54
- SCN2A (sodium voltage-gated channel alpha subunit 2): inhibitor; biochemical pActivity 7.92; cellular pActivity 7.92

Compound: GNE-616
